Organism: Homo sapiens
Source: Human Phenotype Ontology gene annotations

Genes with this phenotype in their diseases (38):
- IDUA (alpha-L-iduronidase): Hurler syndrome (ORPHA:93473, occasional); Hurler-Scheie syndrome (ORPHA:93476, frequent)
- PRDM16 (PR/SET domain 16): 1p36 deletion syndrome (ORPHA:1606, occasional)
- UBE4B (ubiquitination factor E4B): 1p36 deletion syndrome (ORPHA:1606, occasional)
- MMP23B (matrix metallopeptidase 23B): 1p36 deletion syndrome (ORPHA:1606, occasional)
- ZNF341 (zinc finger protein 341): hyper-IgE recurrent infection syndrome 3, autosomal recessive (OMIM:618282, 1/11)
- NOG (noggin): multiple synostoses syndrome 1 (OMIM:186500)
- PRKAR1A (protein kinase cAMP-dependent type I regulatory subunit alpha): Acrodysostosis (ORPHA:950, frequent); Acrodysostosis 1 with or without hormone resistance (OMIM:101800)
- FGFR3 (fibroblast growth factor receptor 3): Hypochondroplasia (ORPHA:429, occasional); Achondroplasia (ORPHA:15, frequent)
- ARSL (arylsulfatase L): Brachytelephalangic chondrodysplasia punctata (ORPHA:79345, occasional)
- TTR (transthyretin): ATTRV122I amyloidosis (ORPHA:85451, occasional)
- LUZP1 (leucine zipper protein 1): 1p36 deletion syndrome (ORPHA:1606, occasional)
- SKI (SKI proto-oncogene): 1p36 deletion syndrome (ORPHA:1606, occasional)
- CASZ1 (castor zinc finger 1): 1p36 deletion syndrome (ORPHA:1606, occasional)
- PDE4D (phosphodiesterase 4D): Acrodysostosis (ORPHA:950, frequent); acrodysostosis 2 with or without hormone resistance (OMIM:614613)
- HSPG2 (heparan sulfate proteoglycan 2): 1p36 deletion syndrome (ORPHA:1606, occasional)
- GPR101 (G protein-coupled receptor 101): Acromegaly (ORPHA:963, frequent)
- AKT1 (AKT serine/threonine kinase 1): Proteus syndrome (OMIM:176920)
- PHEX (phosphate regulating endopeptidase X-linked): X-linked dominant hypophosphatemic rickets (OMIM:307800); X-linked hypophosphatemia (ORPHA:89936, occasional)
- PRKCZ (protein kinase C zeta): 1p36 deletion syndrome (ORPHA:1606, occasional)
- ENPP1 (ectonucleotide pyrophosphatase/phosphodiesterase 1): Autosomal recessive hypophosphatemic rickets (ORPHA:289176, frequent)
- RRAS2 (RAS related 2): noonan syndrome 12 (OMIM:618624, 1/9)
- LRP6 (LDL receptor related protein 6): autosomal dominant osteopetrosis 4 (OMIM:621449, 1/1)
- ADAMTS10 (ADAM metallopeptidase with thrombospondin type 1 motif 10): Weill-Marchesani syndrome 1 (OMIM:277600)
- SPEN (spen family transcriptional repressor): 1p36 deletion syndrome (ORPHA:1606, occasional)
- RIPPLY2 (ripply transcriptional repressor 2): spondylocostal dysostosis 6, autosomal recessive (OMIM:616566, 1/2)
- MEOX1 (mesenchyme homeobox 1): Isolated Klippel-Feil syndrome (ORPHA:2345, occasional)
- KCNAB2 (potassium voltage-gated channel subfamily A regulatory beta subunit 2): 1p36 deletion syndrome (ORPHA:1606, occasional)
- PDPN (podoplanin): 1p36 deletion syndrome (ORPHA:1606, occasional)
- GDF3 (growth differentiation factor 3): Isolated Klippel-Feil syndrome (ORPHA:2345, occasional)
- TBCE (tubulin folding cofactor E): Sanjad-Sakati syndrome (ORPHA:2323, occasional)
- AIP (AHR interacting HSP90 co-chaperone): Acromegaly (ORPHA:963, frequent)
- ZFX (zinc finger protein X-linked): intellectual developmental disorder, X-linked, syndromic 37 (OMIM:301118, 1/13)
- RERE (arginine-glutamic acid dipeptide repeats): 1p36 deletion syndrome (ORPHA:1606, occasional)
- GDF6 (growth differentiation factor 6): Isolated Klippel-Feil syndrome (ORPHA:2345, occasional)
- IARS2 (isoleucyl-tRNA synthetase 2, mitochondrial): cataract-growth hormone deficiency-sensory neuropathy-sensorineural hearing loss-skeletal dysplasia syndrome (OMIM:616007); Cataract-growth hormone deficiency-sensory neuropathy-sensorineural hearing loss-skeletal dysplasia syndrome (ORPHA:436174, very frequent)
- DMP1 (dentin matrix acidic phosphoprotein 1): Autosomal recessive hypophosphatemic rickets (ORPHA:289176, frequent)
- FBN1 (fibrillin 1): Weill-Marchesani syndrome 2, dominant (OMIM:608328)
- GABRD (gamma-aminobutyric acid type A receptor subunit delta): 1p36 deletion syndrome (ORPHA:1606, occasional)

Further genes annotated to more specific terms (7):
CSPP1, EXTL3, KIAA0586, MYH3, NFATC2, PHF6, TRPM3

Phenotype: Spinal canal stenosis
An abnormal narrowing of the spinal canal.
Identifier: HP:0003416
Synonyms: Narrow spinal canal; Spinal stenosis
Parent terms: is a Abnormality of the vertebral column
Child terms with annotated genes: Spinal stenosis with reduced interpedicular distance (1); Cervical spinal canal stenosis (10)
